Disease: Paget disease of bone 2
Species: Xenopus tropicalis
Database: Alliance of Genome Resources disease annotations
Description: A Paget's disease of bone that has material basis in heterozygous mutation in the TNFRSF11A gene, which encodes RANK, on chromosome 18q21.
Identifier: DOID:0081365
Synonyms: Paget's disease of bone 2; PDB2
Parent terms: is a autosomal dominant disease; is a Paget disease of bone
Evidence codes: IEA electronic annotation

Associated genes (1):
- tnfrsf11a (tumor necrosis factor receptor superfamily member 11a): implicated via orthology, IEA based on TNFRSF11A (Hsa)
